congenital disorder of glycosylation In
Drosophila melanogaster, Alliance of Genome Resources disease annotations

A congenital disorder of glycosylation I that is characterized by poorly coordinated suck resulting in difficulty feeding and failure to thrive, myoclonic jerks with hypotonia and brisk reflexes progressing to a seizure disorder, roving eyes, developmental delay, poor to absent visual contact, and sensorineural hearing loss and has material basis in homozygous or compound heterozygous mutation in the RFT1 gene on chromosome 3p21.

Identifier: DOID:0080566
Synonyms: CDG1N; CDG In; CDGIn; congenital disorder of glycosylation 1n; congenital disorder of glycosylation, type 1N; congenital disorder of glycosylation, type In
Parent terms: is a congenital disorder of glycosylation type I; is a autosomal recessive disease
Evidence codes: IEA electronic annotation

Associated genes (1):
- CG3149 (uncharacterized protein): implicated via orthology, IEA based on RFT1 (Hsa)
